# peptidyl-L-cysteine S-palmitoylation (GO:0018230)

Organism: Drosophila melanogaster
Source: FlyEnrichr library GO Biological Process 2018
Set type: genes annotated to a Gene Ontology biological process

Genes (20):
- CG18810 (uncharacterized protein)
- CG5196 (uncharacterized protein)
- CG4483 (uncharacterized protein)
- Dnz1 (DNZDHHC/NEW1 zinc finger protein 11)
- CG1407 (uncharacterized protein)
- CG17075 (uncharacterized protein)
- app (approximated)
- CG4956 (uncharacterized protein)
- CG5447 (uncharacterized protein)
- GABPI (beta4GalNAcTB pilot)
- CG17196 (uncharacterized protein)
- CG8314 (uncharacterized protein)
- CG17195 (uncharacterized protein)
- CG4676 (uncharacterized protein)
- CG17198 (uncharacterized protein)
- Patsas (patsas)
- CG17287 (uncharacterized protein)
- CG13029 (uncharacterized protein)
- CG10344 (uncharacterized protein)
- CG17197 (uncharacterized protein)
